# gamma-tubulin binding

Organism: Xenopus tropicalis
Source: Gene Ontology annotations
Aspect: molecular function
Evidence codes: IBA biological aspect of ancestor; IEA electronic annotation

Binding to the microtubule constituent protein gamma-tubulin.

Genes annotated directly (6):
- bloc1s2 (biogenesis of lysosomal organelles complex-1, subunit 2): enables, IBA
- cdk5rap2 (CDK5 regulatory subunit associated protein 2): enables, IBA
- cep57 (centrosomal protein 57kDa): enables, IEA
- cep57l1 (centrosomal protein 57kDa-like 1): enables, IEA
- cep70 (centrosomal protein 70kDa): enables, IEA
- nedd1 (NEDD1 gamma-tubulin ring complex targeting factor): enables, IBA

Genes annotated directly: enables, IEA; IBA (5):
tubgcp4 tubgcp2 tubgcp3 tubgcp6 tubgcp5

Identifier: GO:0043015
Synonyms: gamma tubulin binding
Parent terms: is a tubulin binding
